# regulation of growth hormone secretion

Organism: Bos taurus
Source: Gene Ontology annotations
Aspect: biological process
Evidence codes: IEA electronic annotation

Any process that modulates the frequency, rate or extent of the regulated release of growth hormone from a cell.

Genes annotated directly (1):
- CHD7 (chromodomain helicase DNA binding protein 7): involved in, IEA

Further genes annotated to more specific terms (4):
ADCYAP1, GHRH, GHRL, SELENOT

Identifier: GO:0060123
Parent terms: is a regulation of peptide hormone secretion
Regulates: regulates growth hormone secretion
Child terms with annotated genes: positive regulation of growth hormone secretion (4)
